# LHX9 (LIM homeobox 9)

Organism: Homo sapiens
Source: DoRothEA, low-confidence levels D and E
Confidence scale: A (highest, curated) to E (lowest, predicted from motifs or co-expression)

Confidence E, positive mode of regulation (425):
ABCA7, ABCC11, ABTB3, ACSF3, ACSL1, ADD1, ADH1B, AFG2B, AGAP4, AGPAT4, AKAP9, AKT2, ALDH1A2, ALDH1B1, ALLC, AMBRA1, ANAPC4, ANKLE2, ANKRD28, AOAH, APBA2, APIP, APOL6, APP, AQP9,
ARFGEF3, ARHGAP18, ARHGAP24, ARHGEF18, ARID4B, ARL16, ARL4A, ARMCX1, ASB8, ATP6V0A1, ATP6V0A4, ATP9B, B9D2, BCAS3, BCAT1, BET1, BLOC1S5, BLTP1, BRINP2, C11orf58, C17orf78, C18orf32, C1orf122, C1orf216, C1QL1,
C6orf62, CA14, CALCOCO1, CALM1, CAPS2, CATIP, CCT8, CDHR1, CDK8, CDSN, CEMIP2, CEMP1, CEP350, CEP76, CFAP65, CHD1, CHRD, CHRNB1, CLASP1, CLDN2, CLK3, CLLU1, CLSTN3, CMA1, CNGA3,
CNGB3, CNTNAP5, COL10A1, COL28A1, COLQ, COPA, COQ10B, CPEB4, CREBRF, CRISPLD1, CRYL1, CSN1S1, CSNK1G1, CYB5B, CYP3A43, DAND5, DCAF11, DCP1A, DELE1, DEXI, DHRS7C, DHX35, DICER1, DIRAS3, DKK2,
DMD, DNAH6, DNTTIP2, DPP4, DPP6, DPP8, DSG1, DTD1, DTHD1, EBP, EIF4G3, ELMO1, ELP1, EML6, ENAM, EOMES, ESRRB, ETFA, FAM174C, FAM186A, FAS, FAT4, FBXL7, FBXO25, FCAMR,
FHOD3, FOXP2, FRMD4A, FRMPD3, FZD2, GAB1, GABRA4, GABRG1, GAS7, GCDH, GDI2, GIP, GJD4, GNG8, GNGT1, GOLGA8O, GOLGA8R, GOLM1, GOLT1B, GPBP1, GPR143, GRAMD1C, GRAP2, GRK6, GSK3B,
GSTK1, GUF1, H2AC8, H2BC5, H3C13, H3C8, HDHD2, HEPACAM, HERC4, HFE, HIPK3, HIVEP3, HLA-DQA2, HMGA1, HMGN1, HMMR, HMX3, HOXD4, HSPA9, HSPBAP1, HTRA4, IFI6, IFNA16, IFT172, ILF3,
INHBA, INSC, IRX2, IRX2-DT, ISCA1, KATNAL2, KCNA1, KCNJ13, KDM4C, KIF5B, KIF6, KL, KLF14, KRT23, KRT25, KRT80, L3MBTL4, LAPTM4A, LARP1, LCA5L, LDAH, LIMK2, LINC02914, LMBRD2, LMO2,
LONRF1, LRCH4, LRRC2, LRRC23, LRRC4B, LTBP1, MAGEB1, MAGEE1, MAGEF1, MALT1, MAP1S, MAP3K8, MAPK8, MARCKS, MCM9, MDGA1, MED8, MEOX1, METTL17, MFAP3L, MGRN1, MIGA2, MLLT3, MLLT6, MPPED2,
MRPL51, MRRF, MS4A6E, MSH6, MSL1, MYBPC1, MYCBP2, MYH3, MYH9, MYSM1, NAGPA, NANOGNB, NAV1, NCAPD2, NCAPG2, NEU1, NFATC4, NFXL1, NKAIN4, NKAPD1, NMRK1, NPM2, NRG1, NRL, NUCB2,
NUDT7, NXT2, OR10H3, OR10H4, OR13A1, OR13C3, OR13C4, OR2H1, OR2J2, OR2J3, OR2L2, OR2L3, OR2L5, OR2L8, OR52A5, OR52W1, OR9Q2, OSCP1, OTOR, OVCH2, PANK1, PARP2, PCDH15, PDE4C, PDE4D,
PDZD2, PEPD, PFDN4, PIAS4, PICALM, PIK3C2A, PIK3C3, PIP5K1B, PIWIL2, PLAA, PLAAT3, PNPO, PNRC1, PRAC1, PRAC2, PRDM10, PRG4, PRKG1, PRP4K, PRPF8, PRPS1L1, PRSS3, PSMB1, PSME3, PSORS1C2,
PTH2, PTPN13, RAB3GAP1, RANBP9, RECQL, REG1B, RERG, REX1BD, RFTN1, RICTOR, RIMS1, RMDN2, RNF133, RNF150, RPS27A, RPS6KB1, RSAD2, RTBDN, RYR1, SAMHD1, SCIMP, SCN4B, SCN8A, SEC14L1, SEC31A,
SELENOO, SERPINI2, SGMS2, SHCBP1, SLC17A1, SLC17A2, SLC18A1, SLC24A5, SLC25A19, SLC35D1, SLC35F4, SLC38A1, SLC5A12, SLC7A7, SLC7A8, SLFN12L, SLN, SMTNL2, SND1, SOSTDC1, SOX3, SPHK1, SPTLC2, SRI, SSX3,
SSX4B, STAMBP, STAT1, STAT2, STIL, STIM2, STK35, STON2, STS, SUCLG2, SYNE1, SYT14, SZT2, TAL1, TBC1D10A, TBC1D20, TBC1D4, TCP1, TECTA, TESK2, TGM3, TLE3, TLR4, TMEM161A, TMEM256,
TMEM69, TMEM91, TMPRSS15, TNNC1, TNRC6C, TOX2, TP53BP1, TPD52, TRAF3IP2, TRDMT1, TRIM31, TSGA13, TTC3, TUBGCP4, UBR3, UGT2B15, UGT2B17, UHMK1, UMOD, UPF1, USP1, USP9Y, UTY, VCX3A, VCX3B,
VGLL4, VMA22, VPS13A, VPS39, VPS54, VPS8, VTI1A, VWA3A, VWC2, WDR25, WDR35, YIF1B, YWHAQ, ZIC5, ZMYND11, ZNF280D, ZNF337, ZNF382, ZNF493, ZNF517, ZNF556, ZNF644, ZNF655, ZNF713, ZNF718
